Picosynechococcus sp. PCC 7002: curated Gene Ontology annotations
Source: UniProt-GOA
Evidence codes: EXP inferred from experiment; IDA direct assay; IGI genetic interaction; IMP mutant phenotype; ISS sequence or structural similarity

DNA recombination (biological process, GO:0006310)
- recA (Protein RecA): involved in, IGI with UniProtKB:F1D796 PMID:3108239

bicarbonate transport (biological process, GO:0015701)
- bicA (Bicarbonate transporter BicA): involved in, IDA PMID:15596724

nitrate import (biological process, GO:1902025)
- nrtP (Nitrate/nitrite transporter NrtP): involved in, IMP PMID:10572142

nitrite transport (biological process, GO:0015707)
- nrtP: involved in, IMP PMID:10572142

protein-phycocyanobilin linkage (biological process, GO:0017009)
- cpcT (Phycocyanobilin lyase CpcT): involved in, IDA PMID:16644722
- cpcS (Phycocyanobilin lyase subunit CpcS): involved in, IDA PMID:18199753

ribulose bisphosphate carboxylase complex assembly (biological process, GO:0110102)
- rbcX (RuBisCO chaperone RbcX): involved in, IMP PMID:17574029
- raf1 (RuBisCO accumulation factor 1): involved in, IDA PMID:26237510

carboxysome (cellular component, GO:0031470)
- ccmM (Carboxysome assembly protein CcmM): located in, ISS

cytoplasm (cellular component, GO:0005737)
- glnA (Glutamine synthetase): located in, ISS

plasma membrane (cellular component, GO:0005886)
- bicA: located in, IDA PMID:19951076

plasma membrane-derived thylakoid lumen (cellular component, GO:0031979)
- ctpA (Carboxyl-terminal-processing protease): located in, ISS

plasma membrane-derived thylakoid membrane (cellular component, GO:0031676)
- psbV (Photosystem II extrinsic protein V): located in, EXP PMID:7972498
- ycf48 (Photosystem II assembly lipoprotein Ycf48): located in, ISS
- isiA (Iron stress-induced chlorophyll-binding protein): located in, ISS

(2E,6E)-farnesyl diphosphate synthase activity (molecular function, GO:0004337)
- crtE (Geranylgeranyl pyrophosphate synthase): enables, EXP PMID:32523588

bicarbonate transmembrane transporter activity (molecular function, GO:0015106)
- bicA: enables, IDA PMID:15596724

dimethylallyltranstransferase activity (molecular function, GO:0004161)
- crtE: enables, EXP PMID:32523588

geranylgeranyl diphosphate synthase activity (molecular function, GO:0004311)
- crtE: enables, EXP PMID:32523588

glutamine synthetase activity (molecular function, GO:0004356)
- glnA: enables, ISS

molecular adaptor activity (molecular function, GO:0060090)
- psaC (Photosystem I iron-sulfur center): enables, EXP PMID:11941504

nitrate transmembrane transporter activity (molecular function, GO:0015112)
- nrtP: enables, IMP PMID:10572142

nitrite transmembrane transporter activity (molecular function, GO:0015113)
- nrtP: enables, IMP PMID:10572142

protein homodimerization activity (molecular function, GO:0042803)
- rbcX: enables, IMP PMID:17574029

ribulose-bisphosphate carboxylase activity (molecular function, GO:0016984)
- cbbS (Ribulose bisphosphate carboxylase small subunit): enables, IDA PMID:6408075
